Set: TG(22:0/20:4(8Z,11Z,14Z,17Z)/22:2(13Z,16Z))
Species: Homo sapiens
Database: Harmonizome dataset HMDB Metabolites of Enzymes
Link: http://www.hmdb.ca/metabolites/HMDB46896
Set type: metabolite
Association: protein-metabolite associations by manual literature curation
Measurement: association by literature curation

Genes (34):
APOA1 APOA4 APOA5 APOB APOC3 APOE CD36 CEL CES1 CETP CPT1A CPT1B CPT2 DGAT1 DGAT2 LIPA LIPC LIPE LIPF LIPG LPL MGLL MOGAT1 MOGAT2 MOGAT3
MTTP P4HB PLB1 PNLIP PNLIPRP1 PNLIPRP2 PNPLA3 PNPLA4 SLC27A1
